Organism: Homo sapiens
Source: Human Phenotype Ontology gene annotations

Genes with this phenotype in their diseases (4):
- FH (fumarate hydratase): fumaric aciduria (OMIM:606812, 1/1)
- SCO1 (synthesis of cytochrome C oxidase 1): mitochondrial complex IV deficiency, nuclear type 4 (OMIM:619048, 1/1)
- SLC13A3 (solute carrier family 13 member 3): leukoencephalopathy, acute reversible, with increased urinary alpha-ketoglutarate (OMIM:618384, 1/2)
- SLC25A1 (solute carrier family 25 member 1): D,L-2-hydroxyglutaric aciduria (OMIM:615182, 7/8)

Phenotype: Increased urine succinate level
The concentration of succinate in the urine, normalized for urine concentration, is above the upper limit of normal.
Identifier: HP:0033092
Parent terms: is a Elevated urinary dicarboxylic acid level
